GO term: posterior commissure morphogenesis
Species: Danio rerio
Database: Gene Ontology annotations
Description: Generation of a long process of a CNS neuron, that carries efferent (outgoing) action potentials from the cell body in the midbrain towards target cells in the diencephalon.
Identifier: GO:0021961
Parent terms: is a central nervous system projection neuron axonogenesis
Aspect: biological process
Evidence codes: IGI genetic interaction; IMP mutant phenotype

Genes annotated directly (2):
- dpysl2b (dihydropyrimidinase like 2b): acts upstream of or within, IGI with ZFIN:ZDB-MRPHLNO-121029-1, ZFIN:ZDB-MRPHLNO-250130-2 PMID:38830696; IMP PMID:38830696
- klc1a (kinesin light chain 1a): acts upstream of or within, IGI with ZFIN:ZDB-MRPHLNO-121029-1, ZFIN:ZDB-MRPHLNO-250130-2 PMID:38830696; IMP PMID:38830696
